Organism: Macaca mulatta
Source: Gene Ontology annotations
Aspect: biological process
Evidence codes: IEA electronic annotation

Genes annotated directly (2):
- JAK2 (Janus kinase 2): involved in, IEA
- NXPE3 (neurexophilin and PC-esterase domain family member 3): involved in, IEA

Further genes annotated to more specific terms (8):
CD47, IL12A, IL12B, IL12RB1, IL12RB2, PLCB1, STAT4, TYK2

GO term: response to interleukin-12
Any process that results in a change in state or activity of a cell or an organism (in terms of movement, secretion, enzyme production, gene expression, etc.) as a result of an interleukin-12 stimulus.
Identifier: GO:0070671
Synonyms: response to IL-12
Parent terms: is a response to cytokine
Child terms with annotated genes: cellular response to interleukin-12 (9)
